PID_IL5_PATHWAY
Rattus norvegicus, MSigDB C2, Enrichment Map gene sets

Note: members projected from human orthologs

Genes (13):
- Grb2 (growth factor receptor bound protein 2)
- Il5 (interleukin 5)
- Csf2rb (colony stimulating factor 2 receptor subunit beta)
- Il5ra (interleukin 5 receptor subunit alpha)
- Jak2 (Janus kinase 2)
- Sdcbp (syndecan binding protein)
- Stat5a (signal transducer and activator of transcription 5A)
- Stat5b (signal transducer and activator of transcription 5B)
- Lyn (LYN proto-oncogene, Src family tyrosine kinase)
- Pik3r1 (phosphoinositide-3-kinase regulatory subunit 1)
- Pim1 (Pim-1 proto-oncogene, serine/threonine kinase)
- Cish (cytokine inducible SH2-containing protein)
- Ptpn11 (protein tyrosine phosphatase, non-receptor type 11)
